hsa-miR-518e-3p
Homo sapiens, DIANA-TarBase v9

Targets supported by HITS-CLIP (30):
ABCG1, AKAP13, ARID2, BICD2, COQ9, CREB3L2, DECR1, DHX15, DNAJB9, DST, FRYL, HNRNPA0, HNRNPF, HNRNPR, KIAA1671, KIF5B, KLHL42, LGR4, MBTD1, MIGA2, MTCL2, NCAPG, NCOA3, PPP2CB, PTEN,
RABGGTB, RHOBTB3, SETD2, TBL1XR1, TUT4
